positive regulation of unsaturated fatty acid biosynthetic process
Mus musculus, Gene Ontology annotations

Any process that activates or increases the frequency, rate or extent of unsaturated fatty acid biosynthetic process.

Identifier: GO:2001280
Synonyms: positive regulation of unsaturated fatty acid anabolism; positive regulation of unsaturated fatty acid biosynthesis; positive regulation of unsaturated fatty acid formation; positive regulation of unsaturated fatty acid synthesis
Parent terms: is a positive regulation of fatty acid biosynthetic process; is a regulation of unsaturated fatty acid biosynthetic process
Regulates: positively regulates unsaturated fatty acid biosynthetic process
Child terms with annotated genes: positive regulation of prostaglandin biosynthetic process (12)
Aspect: biological process
Evidence codes: IEA electronic annotation; IMP mutant phenotype

Genes annotated directly (2):
- Abcd1 (ATP-binding cassette, sub-family D member 1): involved in, IMP PMID:18854420; IEA
- Abcd2 (ATP-binding cassette, sub-family D member 2): involved in, IMP PMID:18854420; IEA

Further genes annotated to more specific terms (12):
Ptgs2 Avpr1a Edn2 Plaa Anxa1 Pla2g4a Edn1 Pla2g3 Mapk9 Il1b Cd74 Avp
